Organism: Homo sapiens
Source: DGIdb

Targets (4):
- ADORA2B (adenosine A2b receptor): inhibitor; GuideToPharmacology
- ADORA1 (adenosine A1 receptor): inhibitor; GuideToPharmacology
- ADORA2A (adenosine A2a receptor): inhibitor; GuideToPharmacology
- ADORA3 (adenosine A3 receptor): inhibitor; GuideToPharmacology

Compound: ATL802
